Transcription factor: SP140L (SP140 like nuclear body protein)
Species: Homo sapiens
Database: ChEA3 tissue library, ovary
Content: genes co-expressed with the factor in samples of this tissue

Co-expressed genes (300):
ACRV1, OR5P2, TRIM60P14, NXPE2, CASQ1, SCN3A, AC011330.5, AC016577.1, HEPACAM2, SLC17A8, HERC2P9, KIF16B, LVRN, SCYL3, NXPE1, RP11-400K9.2, CEP95, IGKV1OR10-1, OFCC1, SATB2, RP11-366M4.11, ZMAT4, RP11-460N11.2, TEK, NBPF17P,
HECW1, ADGRE4P, PKD2L1, ECT2L, RNASE9, RP11-51L5.5, CLHC1, FCRL1, ANKRD36C, RP11-751L19.1, LRRFIP1, CCN6, CMA1, PSG5, TRIM43CP, NBPF14, CCDC144CP, SPATA31F2P, MAGEC1, MYOZ2, NBPF19, CYP2AC1P, DNAH6, MTRF1, RRN3P2,
P2RY13, CCDC162P, RP11-213G2.1, HTR7, VWC2, PPM1E, SUGCT, CAPN8, LIPM, TAF1L, TRHR, MMP8, AC108868.3, BCAS1, IMPG1, PPFIA2, CEACAM8, ZNG1C, CLEC12A, LUZP2, OR9Q1, SPDYE15, CWF19L2, NOX3, RP11-213G2.3,
SP140, OR1L3, PYHIN1, NBPF12, SOX30, CTNNA3, RP11-181D18.4, CR2, RP1-321E8.4, ACOXL, DCC, SLFN14, RP11-726G1.1, PDE4DIP, SYN2, MEPE, SLC5A12, NBPF20, RP11-1223D19.1, RNF20, TOX4P1, CCDC175, CASP5, SORCS3, KCNJ1,
BMS1P1, SELL, PIWIL4, RYR3, ATP8B4, ASB15, GUCY1B2, ZNG1B, NBPF5P, IGHV3-35, CEP120, TRAV12-3, TAF7L, HNRNPCL1, ATP8B5P, OPN5, KIR2DS2, CH17-260O16.1, UBE2Q2P1, WFDC13, FAM228A, PRDM9, NBPF9, THSD7A, PPIP5K1,
FAM177B, LRRC37A2, BMS1P9, ANO2, BMS1P10, FOXD4L5, ZNF705A, DGAT2L6, TRIM23, GSTA3, ACSM4, PNLIPRP2, GJE1, NPIPB15, GRIN3A, UBE2U, ANKRD30B, ZNG1E, RP11-632K20.2, OR1B1, CEP170P1, SMG1P3, OR52E5, OR5AS1, LRRTM3,
CPA6, CPO, AL022397.1, ADGRV1, BMS1P11, CR1L, ST13P12, ACCSL, ZPBP, LYG2, CCR5, OR2M4, BMS1P16, SLC10A6, C1orf105, FAM106A, GOLGA8R, BMS1P2, RP11-119D9.4, OR2M2, STYK1, NPIPB9, IL36B, ELAVL4, CABS1,
TG, OR13D3P, ROPN1, CTD-2132H18.5, ERVV-1, SMG1P4, AGAP5, CTD-3187F8.12, LRRC9, KIR3DL2, TRGJ1, TRGJ2, KRT1, LIPN, ANKRD18CP, DCD, ANKRD26P1, TRIM51CP, BMS1P3, FER1L6, TRIM64C, NHLH2, DNASE2B, AC026348.1, OR56B1,
OR2W1, LCE6A, DDX4, OR51H1, KIR3DP1, OR6Y1, PSG8, RFX6, ZNF733P, ENTHD1, SMG1P2, CNTRL, TMPRSS11F, CEP290, RGPD6, OR2L2, CCNYL3, AC109829.1, CFAP141, DEFB104B, PIK3C2G, ADAM23, OR2L5, C2orf78, CNTNAP3,
OR2T1, ZNF705CP, WASHC2C, BPIFC, CXorf51B, OR8D2, OR6K6, ADAD1, RP11-652G5.2, OR2L13, LRRC72, OR10A5, LALBA, MYO1H, RSPO2, PLPPR1, OR56B4, ZFHX4, PRAMEF6, BTG4, OR6N2, EAF2, LRRC37A17P, SLC22A24, KIR3DL1,
OR12D1, OR51A7, KRTAP21-1, PRAMEF22, MRRFP1, DEFB108B, PTPN20CP, SMR3B, MAS1L, OR10H4, DEFB104A, SPAM1, MGAM2, TREML3P, WDR64, TPTE2P3, RP11-163O19.10, GJA10, SPDYE7P, CDH12P2, PSMA8, SPDYE22P, RHAG, OR1L1, PRAMEF31P,
OR14I1, TARDBPP2, SMG1P1, OR4K15, PRAMEF15, RP11-216M21.8, GABRR3, ZNF705EP, DEFB116, KIR2DP1, ADH5P4, AC009237.10, OR6K2, OR2T4, OR2M3, OR4H12P, OR10J3, DEFB119, DEFB107B, TCP11X3P, OR51G1, AC079395.1, KLRC4-KLRK1, DEFB106B, PSG11
